PMC6547541-13059 2019 1713 MOESM2 ESM.xlsx-Clo DN-Unnamed 14
Homo sapiens, Enrichr library Rummagene signatures

Study: PMC6547541
Set type: gene sets mined from supplementary tables of open-access papers
Resource: https://rummagene.com/

Labelled down (367):
MRTFA, CBX4, ZNF768, EIF2AK4, PTDSS2, SARS2, ULBP3, NIPAL2, TAF1D, BCAR1, MIDN, RASL11A, HNRNPUL1, NOP14, INPPL1, BCKDK, UBXN8, USP42, MUC4, IRAK1, ATAD3B, DUS3L, HMGXB3, DMWD, DENND2B,
ALAD, CTSC, NEK3, PCSK7, SLC22A9, MAGOH, OTUD7B, TRIB2, OTC, CES2, ORMDL3, INTS1, SYMPK, PDCD11, TP53INP1, TTLL5, OR2A4, IL17RE, GNPNAT1, BICRA, PHRF1, CDC34, PLEC, TTC38, PROSER1,
SLC25A30, ZNF384, NME2P1, RNPEPL1, CRIP3, MAPK7, FKBP15, POLR3H, CC2D1A, ZNF326, FYRD1, VARS2, GATC, TOMM40, RABEP2, SETMAR, ZFHX3, SLC35E1, SLC25A15, GFUS, ATAD3A, OPLAH, RB1CC1, MLXIP, COQ4,
FMO5, DHX37, H1-2, RFT1, LTBR, PBX1, RBPJ, OSBPL7, ATP2B4, TRIM36, NME2, MCM7, PIGO, MEN1, RPS6KB2, SLC25A19, UTP14C, CRAT, ZSCAN5DP, SCRIB, GGA3, TRIM8, TCERG1, NCOA2, KHSRP,
GSTM4, NOM1, SLC25A16, MLLT1, SLC31A1, MTG1, PEX26, STOX1, CROCC, HM13, PABPC4, MMACHC, FAM168B, MCU, MCCC2, ZSCAN5C, MON1B, SELENOO, SNRNP70, WDR93, NME1-NME2, GANAB, ATAD3C, ZBTB16, PTK2B,
MAD1L1, RPUSD1, ASL, GSTM5, DECR2, RNF167, U2AF2, CIC, NDST1, RANBP10, TFE3, TLCD2, CHAF1A, MPV17L, GAK, RPL22L1, RNF144A, RPL39, PDSS2, RLIM, TCF19, SHPK, PPCDC, OR2A7, GSTA1,
CTNND1, E2F1, MCAT, FBRS, RPS2, SCAF1, INTS11, CAMK1, TXNRD2, SPAG17, SRRD, IREB2, SRCAP, PIP5K1C, FAM89A, COBLL1, MUC3B, KBTBD12, OCEL1, SCYL1, H2AC4, HES6, BRAT1, POLD1, CCDC88B,
SHKBP1, CTIF, SEC24B, MTA2, DDX49, MBTD1, SULT1A4, DDX11L8, MPP7, SULT1A1, DELE1, REXO1, GET4, ARRB2, SMPDL3B, TBCD, TAF8, SP1, DDX6, TMEM134, DDX11, PCNX3, MRI1, TTLL12, KLC4,
NAA60, NAA10, SEMA4G, H2AC8, WIPF2, BRD2, MUC3A, JMJD8, ZMIZ2, JAG2, ZNF213, ERF, CARM1, TMEM63B, WIPI2, NUDT22, WIZ, ZNF598, JOSD1, ARSB, SLC35D2, ORC1, ZBTB7A, SPRED2, ITPKA,
GSTA5, TRABD, VHL, ZNF664, TMEM223, FBLN5, DGAT1, PORCN, CACHD1, RPS6KA4, NADK, OGFR, CSNK1G2, EMSY, IRF7, SPRY1, TMEM129, SLC2A8, PRKDC, KLHL18, PGPEP1, TLNRD1, CAMK1D, MBD6, ZFAND3,
UTP14A, SPAG9, EXOSC5, ITPRID2, MED25, ZNF524, SLC39A7, TOMM40L, HAMP, TP53I11, NACC1, MRPS16, MYBBP1A, PPP1R16A, PHETA1, EEF2K, TTC23, ZSCAN5A, RIPOR1, ULBP2, CHEK2, HIRA, PARP10, GOLIM4, NCAPD2,
DHX34, MTR, MGRN1, LANCL2, RPIA, PGAP3, WDR13, ATF7, TRIM62, ZSCAN5B, SULT1A2, EDEM2, BCL6, FDXR, GRHPR, EMID1, DPP9, CLPB, CTDSP1, SH3BP5L, SULT1A3, HEXD, SLC22A10, TMEM201, CCDC9,
MGLL, STIM1, ATF5, SPSB3, SLC4A2, SEMA4B, KCNMB3, CIAPIN1, FZD2, NUP85, MAP2K3, ULBP1, CSRP1, BAP1, GTF2H4, DDX12P, MAPKAPK3, SYVN1, MKNK2, FBP1, NOL6, SNRPA, ZNF444, POLR2A, CCNE1,
ZC3H7B, GNPTAB, ZNF609, KDM2A, NOC4L, TICAM1, SETD1B, FAM3A, BAX, SPTY2D1, NPAS2, PRCC, AVPI1, DDX27, SBF1, MBD2, ZNF629, TAF1C, ZNF362, GSTM1, GPRC5C, PPRC1, ZNF710, TBC1D13, NET1,
TMEM220, GSTA2, POLR2H, HCFC1, GSTA3, MCM3AP, SLC22A25, PMM2, RAPGEF1, CTU1, SAMHD1, SLC66A2, H1-0, TCFL5, DAGLA, PTPA, STX5
